Organism: Arabidopsis thaliana
Source: Gene Ontology annotations
Aspect: molecular function
Evidence codes: IEA electronic annotation

Genes annotated directly (2):
- LDL3 (LSD1-like 3): enables, IEA
- AT5G46910 (Transcription factor jumonji (jmj) family protein / zinc finger (C5HC2 type) family protein): enables, IEA

Further genes annotated to more specific terms (17):
PKDM7D, AT1G63490, JMJ14, ELF6, JMJD5, IBM1, REF6, AT5G63080, AT4G00990, AT2G38950, MEE27, AT1G62310, AT1G09060, AT3G45880, AT1G11950, B160, JMJ18

GO term: histone H3 demethylase activity
Catalysis of the removal of a methyl group from a modified lysine residue of the histone H3 protein. This is a dioxygenase reaction that is dependent on Fe(II) and 2-oxoglutarate.
Identifier: GO:0141052
Parent terms: is a histone demethylase activity
Child terms with annotated genes: histone H3K4 demethylase activity (8); histone H3K9 demethylase activity (8); histone H3R2 demethylase activity (1); histone H3K36 demethylase activity (1); histone H3K27me2/H3K27me3 demethylase activity (5)
